# regulation of transcription from RNA polymerase II promoter in response to hypoxia

Organism: Homo sapiens
Source: Harmonizome dataset GO Biological Process Annotations 2023
Set type: biological process
Association: gene-biological process associations from curated gene annotations
Measurement: association by literature curation

Any process that modulates the frequency, rate or extent of transcription from an RNA polymerase II promoter as a result of a hypoxia stimulus. (Gene Ontology, GO_0061418)

Genes (8):
- CITED2 (Cbp/p300 interacting transactivator with ED-rich tail 2)
- HIF1A (hypoxia inducible factor 1 subunit alpha)
- NFE2L2 (NFE2 like bZIP transcription factor 2)
- RBPJ (recombination signal binding protein for immunoglobulin kappa J region)
- SIRT2 (sirtuin 2)
- STOX1 (storkhead box 1)
- VEGFA (vascular endothelial growth factor A)
- VHL (von Hippel-Lindau tumor suppressor)

Link: http://amigo.geneontology.org/amigo/term/GO_0061418
